Gene list: PMC12198892-pi-2025-0101-Supplementary-Material.pdf-8-RELA_RELA
Species: Homo sapiens
Database: Harmonizome dataset Rummagene Transcription Factor Associations 2026
Study: PMC12198892
Set type: transcription factor
Association: gene-transcription factor associations from automated text-mining of biomedical literature
Measurement: association by text-mining

Genes (49):
- STK11 (serine/threonine kinase 11)
- APOBEC1 (apolipoprotein B mRNA editing enzyme catalytic subunit 1)
- NAXE (NAD(P)HX epimerase)
- TXNIP (thioredoxin interacting protein)
- TM2D3 (TM2 domain containing 3)
- APOA1 (apolipoprotein A1)
- SV2A (synaptic vesicle glycoprotein 2A)
- XBP1 (X-box binding protein 1)
- SIRT2 (sirtuin 2)
- APBB2 (amyloid beta precursor protein binding family B member 2)
- TUFM (Tu translation elongation factor, mitochondrial)
- SLC25A11 (solute carrier family 25 member 11)
- ADCYAP1R1 (ADCYAP receptor type I)
- APOC3 (apolipoprotein C3)
- ADRA1A (adrenoceptor alpha 1A)
- ADORA2B (adenosine A2b receptor)
- ACAD8 (acyl-CoA dehydrogenase family member 8)
- ALOX5 (arachidonate 5-lipoxygenase)
- TM2D1 (TM2 domain containing 1)
- SERPINI1 (serpin family I member 1)
- SNX4 (sorting nexin 4)
- ADORA2A (adenosine A2a receptor)
- TXN (thioredoxin)
- ACTA2 (actin alpha 2, smooth muscle)
- A1CF (APOBEC1 complementation factor)
- SLC25A4 (solute carrier family 25 member 4)
- SCG3 (secretogranin III)
- VAMP1 (vesicle associated membrane protein 1)
- AGT (angiotensinogen)
- SNAP25 (synaptosome associated protein 25)
- ZFHX3 (zinc finger homeobox 3)
- ABCG4 (ATP binding cassette subfamily G member 4)
- SPHK1 (sphingosine kinase 1)
- SPARC (secreted protein acidic and cysteine rich)
- VSNL1 (visinin like 1)
- SYT1 (synaptotagmin 1)
- SP1 (Sp1 transcription factor)
- VCAM1 (vascular cell adhesion molecule 1)
- AKT2 (AKT serine/threonine kinase 2)
- STMN2 (stathmin 2)
- TSPAN13 (tetraspanin 13)
- ADRB1 (adrenoceptor beta 1)
- ABCC8 (ATP binding cassette subfamily C member 8)
- TFEB (transcription factor EB)
- APOB (apolipoprotein B)
- APOA4 (apolipoprotein A4)
- VDAC1 (voltage dependent anion channel 1)
- ACAT2 (acetyl-CoA acetyltransferase 2)
- UQCRC1 (ubiquinol-cytochrome c reductase core protein 1)
